BL2383 (TAOK1)
Homo sapiens, Harmonizome dataset NURSA Protein Complexes

Set type: protein complex
Association: protein-protein complex associations by identification of protein in complex recovered using IP-MS
Measurement: protein complex by immuno-precipitation followed by mass spectrometry

Genes (204):
ACTB, ACTC1, ANKFY1, ANXA1, ATAD5, BAZ2B, BRD4, BRIX1, CCT5, CDC73, CKAP5, CNOT12, CPT2, DDB1, DDX17, DDX21, DDX23, DDX39A, DDX3Y, DDX5, DDX52, DDX54, DHX9, DKC1, DNAJA1,
DNPEP, DSP, EBNA1BP2, EEF1A2, EEF1D, EFTUD2, EIF4A2, EIF4A3, EPRS1, EXOSC10, EXOSC3, EXOSC6, EXOSC7, EXOSC8, EXOSC9, FEN1, FHL2, GAR1, GTF3C1, GTF3C5, H1-1, H1-3, HCFC1, HLTF, HNRNPA1,
HNRNPA2B1, HNRNPAB, HNRNPK, HNRNPM, HNRNPR, HNRNPU, HNRNPUL1, HP1BP3, HRNR, HSP90AA1, HSP90AB1, HSPA1B, HSPA5, HSPA6, HSPA8, HSPB1, ILF2, ILF3, KIF14, KIF23, KLHL8, KPNB1, LMNA, LOC100128682, LOC100130283,
MAD1L1, MAGED2, MARS1, MATR3, MDC1, MKI67, MRE11, MRGBP, MTA2, MTREX, MYBBP1A, NAT10, NHP2, NOLC1, NOP2, NOP56, NOP58, NPM1, NUCLEOLIN, NUMA1, OGDH, PABPC1, PABPC4, PARP1, PBRM1,
PCBP1, PCBP2, PDCD10, PDCD11, PIK3CA, PLXNC1, POLDIP3, POLR1A, POLR1E, POLR1G, PPP1CB, PRDX1, PRPF19, PRPF3, PRPF8, PTBP1, PUF60, PWP2, RACGAP1, RANBP2, RANGAP1, RARS1, RAVER1, RBM14, RBM15,
RBM25, RBM28, RBM39, RBMXL1, REXO4, RFC1, RFC2, RFC3, RFC4, RFC5, RIF1, RIOK2, RPL10A, RPL11, RPL13, RPL13A, RPL14, RPL15, RPL17P39, RPL18, RPL19, RPL21, RPL23A, RPL24, RPL29,
RPL3, RPL4, RPL5, RPL6, RPL7, RPL7A, RPL8, RPLP0, RPS27A, RPS3, RPS3A, RPS4Y1, RPS6, RPS8, RPS9, RSL1D1, RUVBL1, RUVBL2, SEC16A, SF3B2, SF3B3, SLTM, SMARCA5, SMARCB1, SMARCC2,
SMARCD1, SMARCD2, SNRNP200, SPATS2, TAF6, TAOK1, TARDBP, TBL3, TCOF1, TOP1, TOP2A, TOP2B, TRIP11, TRMT6, TRMT61A, TUBA1B, TUBA3E, TUBB, TUBB4B, UBR5, UBXN7, UTP18, VIM, WDR18, WDR36,
WTAP, XRCC6, ZC3H18, ZFC3H1
